# insulin-like growth factor receptor binding

Organism: Drosophila melanogaster
Source: Gene Ontology annotations
Aspect: molecular function
Evidence codes: ISS sequence or structural similarity

Binding to an insulin-like growth factor receptor.

Genes annotated directly (1):
- chico (chico): enables, ISS

Identifier: GO:0005159
Synonyms: IGF receptor binding
Parent terms: is a signaling receptor binding
